Organism: Homo sapiens
Source: miEAA, miRPathDB Reactome mature

microRNAs (32):
- hsa-miR-200a-3p
- hsa-miR-6766-5p
- hsa-miR-34a-5p
- hsa-miR-651-3p
- hsa-miR-221-3p
- hsa-miR-130a-3p
- hsa-miR-4766-5p
- hsa-miR-1293
- hsa-miR-8057
- hsa-miR-615-3p
- hsa-miR-146a-3p
- hsa-miR-425-3p
- hsa-miR-92a-3p
- hsa-miR-100-5p
- hsa-miR-653-5p
- hsa-miR-331-3p
- hsa-miR-5693
- hsa-miR-6078
- hsa-miR-6745
- hsa-miR-4260
- hsa-miR-590-5p
- hsa-miR-1276
- hsa-miR-760
- hsa-miR-6756-5p
- hsa-miR-4483
- hsa-miR-5681a
- hsa-miR-193b-3p
- hsa-miR-363-5p
- hsa-miR-324-5p
- hsa-miR-744-5p
- hsa-miR-6822-3p
- hsa-miR-488-3p

microRNA set: UCH proteinases
